Organism: Dictyostelium discoideum
Source: Gene Ontology annotations
Aspect: molecular function
Evidence codes: IEA electronic annotation

Genes annotated directly (2):
- DDB_G0282517 (AhpC/TSA family protein): enables, IEA
- prdx4 (thioredoxin peroxidase): enables, IEA

Further genes annotated to more specific terms (13):
DDB_G0268192, DDB_G0269256, DDB_G0269260, DDB_G0269270, DDB_G0269392, DDB_G0272280, DDB_G0275755, DDB_G0279949, DDB_G0279951, DDB_G0279973, DDB_G0285273, DDB_G0291366, prdx5

GO term: peroxiredoxin activity
Catalysis of the reaction: [protein]-dithol + ROOH = [protein]-disulfide + H2O + ROH.
Identifier: GO:0051920
Synonyms: PRDX activity; Prx activity
Parent terms: is a peroxidase activity
Child terms with annotated genes: thioredoxin-dependent peroxiredoxin activity (15)
